# BENDROFLUMETHIAZIDE

Organism: Homo sapiens
Source: Probes & Drugs

Targets (12):
- ABCB11 (ATP binding cassette subfamily B member 11): biochemical pActivity 4.16
- ALDH1A1 (aldehyde dehydrogenase 1 family member A1): biochemical pActivity 4.35
- CA1 (carbonic anhydrase 1): inhibitor
- CA2 (carbonic anhydrase 2): inhibitor; biochemical pActivity 5.77
- CA4 (carbonic anhydrase 4): inhibitor
- CYP3A4 (cytochrome P450 family 3 subfamily A member 4): biochemical pActivity 4.4
- KCNMA1 (potassium calcium-activated channel subfamily M alpha 1): inducer
- KDM4E (lysine demethylase 4E): biochemical pActivity 4.5
- LMNA (lamin A/C): biochemical pActivity 6.3
- SLC12A1 (solute carrier family 12 member 1): blocker
- SLC12A3 (solute carrier family 12 member 3): inhibitor; drug target
- SLC6A3 (solute carrier family 6 member 3): biochemical pActivity 5.5
